autosomal dominant tubulointerstitial kidney disease 5
Homo sapiens, Rat Genome Database disease ontology annotations

An autosomal dominant tubulointerstitial kidney disease characterized by the onset of progressive chronic renal disease in the first decades of life that has material basis in heterozygous mutation in the SEC61A1 gene on chromosome 3q21.

Identifier: DOID:0061120
Synonyms: ADTKD5; familial juvenile hyperuricemic nephropathy 4; HNFJ4; HYPERURICEMIC NEPHROPATHY, FAMILIAL JUVENILE TYPE 4
Parent terms: is a autosomal dominant tubulointerstitial kidney disease
Evidence codes: IAGP association of genotype and phenotype

Genes annotated directly (2):
- ABCG5 (ATP binding cassette subfamily G member 5): IAGP from ClinVar PMID:25741868
- SEC61A1 (SEC61 translocon subunit alpha 1): IAGP from ClinVar; IAGP from OMIM; IAGP from ClinVar PMID:25741868
